misfolded protein binding
Candidozyma auris, Gene Ontology annotations

Binding to a misfolded protein.

Identifier: GO:0051787
Parent terms: is a protein binding
Aspect: molecular function
Evidence codes: IEA electronic annotation

Genes annotated directly (2):
- B9J08_001795: enables, IEA
- HSP104 (chaperone ATPase HSP104): enables, IEA
